Organism: Mus musculus
Source: Enrichr library Azimuth 2023
Set type: marker genes of a cell type
Resource: https://azimuth.hubmapconsortium.org/

Genes (9):
Carmil1, C1qa, Enpp6, Tgfbr1, Kcnj12, Gm38039, Egflam, Hexb, Inpp5d

Gene list: Mouse Motor Cortex-cluster-Enpp6+ Oligodendrocyte 3
